# Pulmonary Edema

Organism: Homo sapiens
Source: Harmonizome dataset CTD Gene-Disease Associations
Set type: disease
Association: gene-disease associations by manual literature curation
Measurement: association by literature curation

Genes (2166):
TNF, TGFA, NOS3, GHRH, CAT, FOS, CASP3, IL6, MAPK1, MAPK3, IL1B, CCL2, NOS2, PTGS2, RELA, MMP9, JUN, BAX, EDN1, BCL2, EGR1, VEGFA, CXCL8, AGT, HMOX1,
ICAM1, SOD2, IL10, CXCL1, AKT1, TGFB1, NFKBIA, CASP9, FAS, SERPINE1, STAT3, IFNG, NFKB1, SPP1, BDNF, TIMP1, VCAM1, SOD1, FGF2, MMP2, JUNB, MPO, CCL3, CDKN1A, IL4,
REN, DDIT3, HSPA5, IL1A, GFAP, ABCB1, TP53, DUSP1, PPARG, NPPA, VIM, CREB1, PARP1, CDKN1B, BCL2L1, NR4A1, EGFR, INS, CCL5, NR3C1, PPARA, CCN2, IL12B, FN1, COL1A1,
ALB, CRH, CASP7, IGF1, NFE2L2, TNFRSF1A, MYC, PCNA, MAPK8, HSPA8, GSK3B, ATF3, LEP, CASP8, CXCL10, ADRB2, CD44, CCND1, MAP2K1, CTNNB1, CSF2, CXCL2, HSPA1A, TNFSF10, HSPB1,
THBS1, TLR4, CYP3A4, STAT1, CYCS, CLU, GPX1, TFRC, PRL, SLC22A2, NPY, IL2, MMP1, GAPDH, GSTM1, NOS1, ADM, PTGS1, FASLG, POMC, NPPB, HIF1A, CYP1A2, CALCA, ALDH1A1,
MMP3, NGF, EDNRB, GPX3, TH, FOSL2, NOX4, BNIP3, IL18, PLAT, BAD, NUPR1, GADD45A, IL12A, HMGCS1, TAGLN, CCL4, CEBPB, CAV1, RGS4, XIAP, CD14, ABCG2, PECAM1, SELP,
TAC1, CASP1, LHB, GSTP1, IL13, CNR1, SGK1, ACTA2, TIMP3, CXCR4, F3, XBP1, LCN2, ADRB1, BIRC3, ATF4, ACTB, MAP2K2, RB1, ACE, MAPK14, ANGPTL4, GSR, CCND3, RPS6KB1,
FOSL1, CXCL12, ALDH2, APP, POR, PRKCD, TGFB2, PDGFRB, PLAU, FOXO1, ABCC1, CYP1A1, CAPN2, CRYAB, PLA2G4A, CD40, CYP2E1, PRKCB, MCL1, KDR, ID2, CX3CL1, STAR, CASP4, MDM2,
FOSB, TIMP2, BIRC5, CTSD, LPL, MGLL, AVP, SERPINB2, COL1A2, GCLC, PPP1R15A, HSF1, LITAF, IL5, HSPA1B, ABCC3, EIF4EBP1, F2, SELE, XDH, G0S2, CCNA2, MMP13, MT1A, RGS2,
CASP6, IGFBP3, HGF, PTK2, PPARGC1A, SLC22A1, CCL11, PRKCA, MBP, DUSP6, DDIT4, NQO1, FABP4, CDH1, CCN1, TRAF2, MYH7, PER1, LBP, PDK4, COL3A1, G6PD, IL1RN, ATP1A1, GJA1,
PPARD, HSP90B1, SOCS3, CCR5, SNCA, CREM, ADORA2A, PDGFB, SFTPB, PRKCZ, PLIN2, HSPD1, CCND2, ABCA1, PENK, TRIB3, CTSB, LDLR, ODC1, MAPT, HMOX2, SRC, EIF2AK3, CYBB, RAMP2,
ANXA5, CDK4, SCD, DNAJB1, GADD45B, BIRC2, PER2, ASNS, ID1, IRS1, CCNE1, AQP4, TPM1, CYP11A1, GAP43, ANGPT2, MGST1, BID, CCNB1, MAPK9, APOE, GADD45G, KLF6, SPARC, S100A9,
EDNRA, MAOA, CXCL5, SELL, GCLM, GUCY1B1, CYP2D6, CCL20, RAF1, NFKB2, IKBKB, KCNH2, GSN, PLAUR, RELB, GAL, GNAI2, GLUL, BTG2, HERPUD1, TNFRSF11B, GSTM2, B2M, SPHK1, FYN,
ANXA2, RHOA, CH25H, MSMO1, MME, CYBA, C3, RAC1, HSPE1, THY1, CDKN1C, FABP1, DKK1, CDK1, BCL2L11, LDHB, BGLAP, CD36, CFLAR, PF4, FLT1, HSP90AA1, RRM2, APOA1, TNFRSF10B,
SRXN1, S100B, ABCC2, CP, SOD3, BMP4, OLR1, FST, EGR2, HMGCR, IGFBP5, LOX, POU5F1, BAK1, JUND, PTGIS, NCF1, RXRA, ADIPOQ, MTOR, TGFBR2, CKB, LMCD1, KRAS, KLF4,
SP1, MAOB, S100A8, ESR1, DES, GSTA1, NME1, CRP, TF, PMAIP1, SCARB1, KRT18, NRP1, GEM, MMP7, UCP2, SCG2, CFTR, NR1I2, FTH1, TGM2, CCNG1, TLR2, SQSTM1, NOL3,
H2AX, PTEN, GDF15, ACSL1, INHBA, TNNI3, HOMER1, MMP14, SLC2A3, ITGAM, IGF2, KRT8, CSF3, AQP3, CASP12, GNAS, SOCS1, CTSL, SERPINH1, CAMK2A, NCF2, FOXO3, CDK2, CD38, SQLE,
SREBF1, BOK, ATP5F1B, CIRBP, NDRG1, TPI1, CES2, SIRT1, COMT, LGALS3, CAPN1, ENO1, TGFB3, ATP5F1A, E2F1, HSD11B1, IGFBP2, CYP2C9, ATP2A2, S100A4, GSTA3, TNFAIP3, COL18A1, HDAC1, TSHB,
NTRK2, PDE4B, PRKCE, FSHB, PKM, GAD1, GPT, CPT1A, SFTPA1, GPX2, ATF2, AOC1, LTBR, MGP, OCLN, CYP1B1, IFRD1, ARG2, CITED2, AKR1C3, APOB, DIO2, PTPRC, CYP2B6, CYP7A1,
ASAH1, SERPINF1, HAMP, ATF6, CPT1B, PLCG1, GRIN2B, CD86, TXNRD1, OXT, ANXA1, SLC22A4, AQP1, IL33R, GDNF, HMGCS2, SLC22A8, FKBP5, THBD, IRS2, COL4A1, GATA3, INSIG1, ERP29, FGFR2,
PHGDH, FDFT1, S100A11, DRD1, ALOX5, VDAC1, MT2A, TRPV1, IRF1, BAG3, UCHL1, SLC22A3, MAP2K6, MYD88, LTF, MT3, TJP1, UBB, JAK1, MIF, SRGN, PCK1, CES1, LPIN1, MYH6,
VCAN, FASN, SPON1, HBEGF, CASP2, VCL, SLC11A2, CDH13, HPSE, ANXA3, IGFBP1, MEF2C, AKAP12, CALR, GSTM3, GHR, ARG1, RAMP1, CD40LG, GRIN1, MKI67, UGT1A6, TMSB4X, SAA3P, NDUFA5,
CSRP3, KLF2, SMAD2, LIF, ACP5, APAF1, IGF1R, HPCA, EPHX2, CD74, ERRFI1, APEX1, TNFRSF1B, SULT1A1, LGALS3BP, PDGFRA, PTGDS, DGAT2, SDC4, ARRB2, MYL2, UGCG, HPGD, MCM6, CPS1,
MAP2, CD151, TXN, CALB1, IER3, ARC, HSP90AB1, XRCC1, HK2, KLF5, UCP1, ADAMTS1, ABCB11, ACHE, IDI1, FMO1, EIF1AX, ABCC4, SERPINA3, ELN, GCH1, F2R, NRG1, TK1, ABCG1,
CEBPA, CHEK2, PPP1R1B, PTK2B, GAMT, STAT6, NR1D1, PPBP, VIP, PPP2CA, NFIL3, MAP2K3, SERPINE2, FCGR2A, EEF1A1, GSTO1, AGTR1, ADORA1, AREG, CDC42, CSF1, ACACB, RASD1, CREBBP, MAP3K5,
CYP51A1, NDUFA13, CXCL9, MCM5, PIK3R1, AGTR2, FABP5, EGLN3, CEBPD, MGMT, HSPA9, SLC2A1, VLDLR, DDC, EGR3, FGF1, TSPO, MUC5AC, EGF, THRSP, CKM, OPRK1, ITGB1, CCNA1, NES,
PON1, EPO, NR1I3, STAT5A, BBC3, BTG1, SLC1A2, GFRA1, IRF9, ID3, DRD2, GATA4, CHUK, FKBP4, ALDOA, ENTPD1, SST, CDH11, RYR2, SERPINB1, NEDD9, HRAS, CHAC1, NAMPT, DHCR7,
ANKRD1, GPAM, ELK1, CXCL3, EIF2A, LMNA, GNB2, FBXO32, ACADM, TXNIP, UGT1A1, NOTCH1, ZFP36, MAP1LC3B, ASS1, NTS, CCKBR, FOXP1, TYMS, INSR, HMGB1, TANK, SHH, ACTG2, SLC2A4,
SLC16A1, ADRB3, OPRM1, PDIA3, CTH, HSPA2, PLTP, CPE, BMP2, BDKRB1, RRAS, C1QA, CKS2, KIT, IL1R2, RAMP3, ARPP21, LMO7, CYC1, SLC3A2, BMAL1, CLDN1, IL3, AHR, CCL7,
RBP1, HADH, PRNP, PDGFA, VAT1, MCM4, H1-2, CYP17A1, RUNX1, PSAT1, PRKAA1, PDYN, HSPA1L, MUC1, LEPR, ALDH3A1, NR3C2, KANK1, EPX, CDKN2A, CBLN1, CD4, PLD1, FABP3, EIF5A,
GUCY1A1, ACO2, DNAJA1, ABAT, RCAN1, SPTAN1, DUSP8, ADRA1B, ADIPOR2, DGAT1, DBP, FABP7, VASP, TNFSF11, OGG1, DHCR24, GCNT2, TPM2, ERBB4, SLC22A5, DCT, HPN, HTR1A, SDC2, HSD11B2,
MET, NEFL, PLK2, C1QB, DUSP4, GPC1, SUCLG1, S100A6, AIFM1, RGS16, OPRD1, CD80, NEFH, ENPP2, HNF4A, KNG1, EMP3, RBPMS, BECN1, BHLHE40, CCR2, GCG, RND3, ETS1, JAK2,
PLCD1, CTNND2, IL2RA, GPAT3, SLC29A1, CSTB, TUBB4A, PRDX1, MAF, PXN, TRAF6, GH1, CTSK, LSS, CHAT, DNAJB9, FGF7, NR1H3, ITPR1, GBP2, GSTA4, ADORA3, NOCT, PVALB, CCT2,
PRDX6, LGALS1, SLC10A1, DNMT1, COX7A1, FDPS, MB, BCL2L2, VWF, UBC, NEFM, CFL1, THRA, GRIN2A, EFHD2, SFTPD, TUBB, PYCARD, MYL9, GPX4, RPS6KA1, PGK1, CBR1, PDIA4, CTSH,
CCL17, IGFBP7, CCL22, TUBA4A, MDK, NCALD, GRIA1, ITGB2, MAP1B, BNIP3L, CALCRL, CXCL16, NFKBIB, RXRG, ORM2, DLD, TAT, VEGFC, AKT2, CCK, CYP19A1, PLP1, DEPP1, SLC22A6, GSTT1,
ACAA2, SLC22A7, TPM3, ALDOC, SERTAD4, EPHA2, NOX1, SMAD1, CLIC4, MT1E, NR4A3, EP300, SLC47A1, SLC2A2, EZR, PRDX2, DFFA, SERPING1, NR0B2, ACO1, SYN2, SMAD6, IL17A, SOCS2, MALAT1,
OSMR, ANGPT1, G6PC1, TGFBR1, GSTA2, PPP3CB, PSAP, TGM1, TNFSF9, PSMC5, BACE1, DAPK1, IL6ST, MARCKS, GUSB, PMP22, RPS6, CCDC88A, EHMT2, TNFSF4, CX3CR1, TOP2A, PDK1, CDKN2C, MT-CO1,
EPHX1, ITGA2, MFGE8, UCP3, EFHD1, ATP5F1E, DPYSL3, CDH5, BLNK, TFPI, ENO2, HSPH1, GABRA1, LDHA, F2RL1, MAPK10, AK4, PPP1R12A, AMPD3, FXYD5, NFE2L1, FADD, LYN, ECHS1, ARHGDIA,
CA2, PHB1, MFAP4, ENO3, CSF1R, RRAD, SMAD3, HTR2A, CCNG2, CTNNBIP1, PMEPA1, IL16, YWHAE, SLCO2B1, BIK, FBLIM1, QPRT, PRRC2C, DIABLO, ENC1, FHL1, REL, DSC2, E2F3, EPAS1,
ITGAV, ETS2, LAMC2, ACTN2, TOMM70, SLC6A4, CTF1, F7, NDRG2, ELOVL6, ERCC1, SELENOP, HBB, SYP, PLA1A, IFITM3, SLC6A2, ACSL6, SLC2A5, TGIF1, ADIPOR1, HSPA4, ITGA5, MTHFD2, SLC27A2,
MCM7, ACTA1, FAAH, PDHA1, SHMT2, HIGD1A, DLAT, RPLP0, SERINC3, NREP, RBL2, HCRT, CCNB2, LAMB1, GLDC, CHI3L1, FZD2, CACNA1C, APLN, MAP3K6, UBE2C, TYMP, AGER, DHRS3, ISG15,
FBN1, EIF5, ENDOG, RAC2, RASGRF1, SESN1, FCGR2B, SIRPA, PFKL, SLCO2A1, BDH1, CD8A, CNN1, LAMC1, PTN, BRCA1, CTSS, CBR3, HDC, PROC, ME1, TNFRSF12A, EPOR, SPON2, CPT2,
ANXA4, ABCC6, LIPC, FLRT2, AQP2, TRIM28, COL15A1, FCGRT, CAMK4, CCNE2, TACR1, NR4A2, CD24, IER5, FMO2, RAN, CD83, TRPA1, ARHGAP5, ABCB4, ALAD, TTR, ADRA1D, SOX17, PLA2G2A,
IFNB1, BDKRB2, CRHBP, CASP14, CYP2C8, HLA-A, MT1X, CD9, IBSP, GPM6A, ACKR3, CXCL11, SLC35C1, IGFBP4, CBS, SFRP1, GRB2, TAP2, IL11, ABL1, GPNMB, CDC25A, KLF13, TRIM63, PLG,
HAVCR1, GNB1, PRKAA2, TGFBI, NINJ1, SLC16A3, SRM, IL7, CYP2C19, ATM, ADCY6, TAX1BP3, FETUB, FAM107A, SFRP2, GRIA2, WIPI1, SESN2, MYLK, TMCC3, COL2A1, PC, MCAM, GRM5, NUCB2,
HTR3A, DDAH2, GNAO1, TNFSF12, HP, GRN, FGFR3, SLC30A1, JAG1, NUSAP1, CAMK2B, ECH1, HTR2C, CIDEA, MMP12, TSC2, SAA1, FMO5, COX6A1, PFN1, COX6B1, SLC12A1, RAB3D, SCNN1A, ADAM17,
ACADL, AVPR1A, RUNX2, DCN, CHRNA4, ITGA1, KCTD12, HSD17B7, B4GALT1, RHBG, SLC8A1, RARRES2, SLC39A14, TRPV2, ADH1A, CHGA, MVP, TEK, BST2, ATP1B1, PTGES, STMN1, PNP, NFAT5, DBH,
NOTCH4, SYT11, NRTN, CCR6, TNFRSF11A, RFC3, BMP6, IFNGR1, SLC1A4, MIR21, ARNT, SERPINI1, KRT15, GNG11, TXN2, ECE1, MYBL2, PARK7, SLPI, GSTK1, PNPLA2, CYP26A1, TNC, UNG, APLNR,
FGF4, CYP27A1, COL6A3, GCK, GRINA, NOG, CNTF, CSF2RB, ATP5F1D, SCGB1A1, PNPLA3, ACACA, PHLDA2, MMP10, ATF5, TUBB6, COX4I1, ADCY8, ADCY7, PLPP1, IMPDH2, NFATC3, KEAP1, GPD1, MDH1,
CCR1, HES1, CYP3A5, HMGB2, TRH, IFIT3, LEF1, HDAC4, IREB2, PNOC, NDUFV2, CARTPT, ABCC9, ARF1, ORM1, AKR1B10, TSC22D3, APOA4, PLCD4, GNB3, HSPA4L, WNT5A, ALCAM, BIN1, MAP2K5,
FSCN1, ST13, GZMA, DRD3, CDC6, WNT4, CXCR2, YWHAZ, SLC1A5, ACOX1, UGT1A9, COL6A2, DSP, CCL19, STEAP4, SOX11, PPP2CB, BHLHE41, GNS, METRN, SYTL2, RORA, CANX, SDC1, PTX3,
MCM2, PPP3CA, MGST3, NT5E, IRF7, PRKAR2B, FCER1G, RIPK1, MKNK2, PDHB, GSK3A, SOX18, SPSB1, GABRG2, NFKBIZ, PROS1, HCN4, GLS, RALGPS2, SLC40A1, EIF2S1, RPS6KA4, SMPD1, SLC5A3, CCNC,
ELL2, ETFB, IRAK2, MT-CO2, PIR, DMD, CDH2, EEF2, GOT1, ALPL, CFD, RETN, BMP7, ADA, LTA, INHA, MMP8, FGF10, COL4A2, CCNL1, PLLP, RNASE1, COPE, RPS27A, RPN1,
TSC22D1, PTTG1, CYB5A, RGN, GLRX, MSH6, PRLR, FSTL1, ARL6IP5, TCF4, ACTG1, SOX4, IFIT1, ENTPD3, ALAS1, TMEM125, ITK, ART3, KLK6, PATJ, HOMER2, SEPTIN4, MRC1, MSN, PDLIM1,
RETSAT, PDPK1, EREG, HSPB8, EFNA1, GAST, AKR1C2, CTSC, WEE1, RHOC, PTAFR, FOXQ1, GLA, FAH, SORL1, RGS8, HOXA5, SLC14A2, RPS12, SLA, IGSF1, PURA, GPRC5B, TFAM, BCL6,
S100A10, LMNB1, PFKFB3, SULT2A1, NR1H4, U2SURP, PDK2, LOXL2, PDLIM7, KL, GOT2, EMP1, NGFR, PLCB1, PCK2, TMEM163, CSF3R, DNAJB5, SLC44A1, CNN2, SNRPB, THRB, NTF3, ANXA6, SELENBP1,
MAFK, SLC27A1, TPD52, TUBA1A, RARB, DYNLL1, CHKA, ASPH, PRMT1, IFITM1, CSRP2, SORT1, IFIT2, SLC17A6, PCP4, SP7, ATP5F1C, ZFPM1, UQCRB, AGPAT2, DLG4, IDH3B, NCF4, EIF2B4, DTX4,
CYP8B1, TMPO, ERBB3, HAL, LMTK1, TNFAIP2, DUSP5, ELK3, LRPAP1, FOXJ1, BCL2A1, BHMT, TST, P4HA1, ADK, IDH3A, LYL1, NPR3, SLC16A6, COQ8A, TLR3, ACSL5, COL14A1, UOX, MRPS18B,
CSF2RA, GRK2, NDUFS8, INHBE, SAT1, MAFF, UGT1A7, PSMB3, FAT1, PROCR, TRADD, DCLK1, AHCY, IRAK1, ISG20, P4HB, AKR1C1, TUBA1C, TNFRSF8, TIMM17A, RTKN, ERN1, PSMB8, ERCC4, COL5A2,
CD63, TCP1, HADHB, GNG3, RAD51, ST8SIA3, PTP4A1, AKR1E2, GDPD3, MAP7, KRT5, CAP2, PPP1R2, NDUFA3, HES5, TENT5A, COLEC12, SLC6A9, NRN1, HHEX, APCS, MAL, CSK, SLC7A5, CDC20,
LPAR1, ITGB3, CYP26B1, PVR, LYZ, CD93, KRT19, PIK3CA, PIM1, BCAS1, EBP, SLC7A1, OGDH, ACADVL, GPER1, GRIN2C, CD69, POSTN, SLC39A8, TUBB2A, S100P, INSIG2, CDKN2B, DAG1, AUH,
HINT1, ARF6, PAK3, MYOF, MAP2K4, TFPI2, DUSP10, HTRA1, PLK1, AXL, KRT17, LIPE, ID4, FN3K, FPR2, FLOT1, MYL1, S100A1, PDLIM2, KITLG, MPEG1, ARF4, GABARAPL1, ARAF, SLC7A11,
KLF9, CDC25B, ACTC1, GRIA3, NCAM1, S1PR1, FKBP1B, TYRO3, SLC12A3, COX17, HMGCL, GABRB3, ARRDC3, TPM4, CYP24A1, SYT7, MYF5, REEP1, REM2, PDE1B, TEX261, FGB, UGT1A10, CDCA8, CEBPG,
BCAT1, SREBF2, SCP2, LIFR, KCNA5, CD28, MARCKSL1, SLC16A7, RPS10, TOPBP1, MAP3K8, MCM10, NFIB, GPR6, GABRA4, NFYB, CD52, APOM, ECM1, TCN2, NPPC, CD274, PTPRG, CLIP1, TSPAN8,
ETFDH, LIN7C, ZFPM2, MYBPC3, SHC1, FHL2, PYGL, FGF21, ADCY5, LTA4H, SULF1, FZD4, FLNC, TRIB2, GFRA2, NPR1, SLCO3A1, IRF6, CCR3, SEPHS2, TYROBP, EFNB1, FTL, UGT1A8, HRH1,
CISH, ALDH1A2, ACSL4, GABARAP, FGA, MTPN, TTC9, CD2, ITGAL, VGF, INMT, PLOD3, PFN2, MAPK6, HCK, CREG1, SULT1C2, TTN, NME4, HPCAL1, PPP3R1, MAFB, RNASE3, CDC34, EMP2,
SKAP2, CTTN, CDKN2D, TCF7L2, DLC1, KCNA4, A2M, SYT4, RHOJ, CAP1, AIF1L, SRR, ERBIN, HLA-DRA, ANO3, TAP1, PLA2G7, APOC3, CLDN4, RPSA, PHLDA1, RPL7, CXCR1, HDAC5, TM7SF2,
TFAP2A, EIF3A, BMP1, OPRL1, COL8A1, FDX1, SYK, GDF10, HNRNPDL, RPS2, ALOX5AP, RHOB, FOLR1, LHCGR, CKMT2, STRIP2, ABTB3, C1QTNF5, AK5, PPIB, MXI1, KPNA2, CGB3, NET1, KIF23,
ACOT1, HSPB6, ST3GAL1, ST3GAL5, TNNC1, SLC38A2, DBI, ACAT2, PON2, ATP6V1B1, SLFN12L, RPH3A, YWHAH, LY96, CACNA2D1, CRIP2, FBLN5, CASP10, SYNE1, ACAA1, PBK, MTHFR, GRIK1, ERP44, MPC2,
HCLS1, NDUFB3, ECHDC3, PCBD1, FPR1, EFNB3, CALM2, NPY1R, RGS1, NFKBIE, CDCA7, OTC, CHPT1, TM4SF1, ARHGDIB, ELAVL1, IFNGR2, GM2A, MYB, SLC1A3, EPCAM, PSEN1, DHFR, SORBS1, STAT5B,
DDB2, KCNJ2, IFNA1, MAP1A, STOM, BUB3, RFC5, TMED3, KLF3, CAV2, CELSR1, ASCL2, ETV5, KIF22, NDUFA1, DAP, STIP1, FBP1, GABRB2, TRIM2, MRAS, H19, PCDH7, KCNJ8, TAGLN2,
CS, BMPR2, CFB, TIPARP, KCNA1, ABLIM3, ULK1, PLIN4, ANXA11, PLCB3, NBN, RAD51C, EIF4G1, NME2, ILK, PLN, STC2, SOX9, COX5A, DCXR, PRKACB, LCP1, LOXL1, SFTPC, VTN,
F8, BGN, IL12RB2, FLRT3, ATOSA, HSPB3, HPCAL4, NDUFS2, NKX2-1, NAIP, BST1, SEMA4A, CD2AP, UGDH, C1S, RNASE2, SGCE, SERPINB5, PHYH, EGLN1, ABCC5, PIGA, DNMT3B, EIF4A1, GAS1,
TPT1, PLPP3, KCNA3, LIMK2, CA8, TNFSF14, TMEM176B, PCOLCE2, PSMB2, TPD52L1, USP18, TXNL1, SLC4A4, IHH, MYLIP, PEX11A, PNRC1, OXTR, SIK1, CYP2S1, LAMA5, RAB31, H3-3B, CALD1, SLC37A4,
TNFAIP8, E2F2, ZBTB16, NSDHL, GSTT2, GRIK5, PXDN, ATP2A3, EIF4G3, PDLIM4, COL4A6, ACP1, MORF4L2, PHLDB1, HTRA3, PLA2G2C, GIMAP5, CALM1, PTH, RGS5, DRD4, PLSCR1, ATP1A2, PDE4DIP, BACH1,
SLC5A1, POLD1, GJB1, IDH1, ALPP, ITGB7, WNT5B, ICAM2, PBX2, GJA5, PDE1A, ITGA4, TCF19, NTRK1, PDCD4, MT1G, NPM1, AKR1D1, C5, IL13RA1, LAMP2, TOB1, PSMC4, BPIFA1, PLEKHG1,
MIR375, SH3D19, KRT4, TIMP4, MMP16, PTPRR, VASN, RAB11A, HSD17B4, DPP4, SPAG5, FBLN1, PAICS, TERT, PLD3, KIF3A, TBK1, MST1, BPTF, GALNT3, SMTN, ZMYND8, IGF2R, PPID, MSR1,
TBXA2R, PPFIBP1, WARS1, TFDP1, TENT5C, POLA1, ALDH7A1, PRKN, MYH10, PGF, TNFAIP6, NKAIN1, GRIN3B, SOWAHA, HLA-F, PSMA2, PSMA4, UBE2I, NDUFA8, FOXA2, HPRT1, GCGR, E2F5, PNLIP, FGG,
MATN2, COL5A3, EFEMP2, POLR1B, KCNB1, TBX21, BCKDHA, HEY2, IL4R, TNFRSF10A, CDKN3, SERPINA1, RBM25, NFATC4, ACLY, PLA2G1B, PLPP2, UGT1A3, JAG2, DEFB1, S1PR2, MYOG, CKS1B, SYT1, ALDH1B1,
MAPKAPK2, AARS1, MIR34A, ITPKA, SEC31A, LCK, PRDM2, ACVRL1, ALOX15, TALDO1, FAM13A, FXYD7, MRC2, UNC93B1, ATOH8, ADCK2, CFH, PTPN11, GSTZ1, FGFR4, SLC6A6, INHBB, MECP2, SLC25A4, FADS2,
KCNJ3, ADAM10, ADAM19, CPN1, CTSE, MAPKAPK3, PSMD8, GALK1, TCF12, NRGN, AFP, VEGFB, MYO1E, HIBCH, TUFM, ACOT4, GNAI3, GAS2, TOR3A, CYP3A7, COX8A, TFF2, AR, PAH, HIPK2,
RND1, NHERF1, SLC25A20, PTMA, CD47, FMO3, NUCKS1, BCL3, MGST2, KIF1B, NR2F2, SARS1, SIRT3, NAB1, MLLT11, UCK2, NUCLEOLIN, AHNAK, BMI1, C1QC, MAPK7, CA4, NCAM2, CYP4A22, ACVR1B,
COL6A1, APOD, TNFRSF9, LTB, VDR, ST3GAL6, CSTA, ACAN, CD3D, INA, OGN, ATXN1, SMOC2, MBNL1, CLTB, RAB4A, S1PR3, HK1, PSMB5, ATP7A, XRCC5, RPL6, PLOD2, DDAH1, RTN4,
ACOT2, RNASE4, RBL1, PTGR1, SHOX2, PROM2, SPOCK2, GTF2H3, SYNGR2, MIR150, TSG101, PKNOX2, FAM171A1, CYTH3, PFKP, PHLDA3, LIG1, HMGA1, GPC3, COX6C, SLC6A12, HHIP, UTRN, ITGB3BP, NUDT4,
YARS1, IRF3, PAK2, C2, RPL10A, PDE4A, NR1D2, MAT2A, UBD, CYB5R3, CEACAM1, CALB2, AADAT, CD53, REEP6, PPP1R3B, ARID5B, PLXNA2, LBH, H1-10, MBD1, PRKCI, RRBP1, AURKA, GGT1,
ITGB4, IL15, ANPEP, UPP1, ECI1, ATP2B1, AKR1B1, DLL4, KLRK1, SEMA4G, CD247, IGSF3, IL3RA, RPS28, CERS4, RAC3, SLC35B2, NPY5R, CTSF, CMTM5, CHRM1, ERBB2, BLVRB, ACAT1, ADRA2C,
UBA52, VNN1, CDO1, TIMM10B, MEST, RIGI, GALE, P4HA2, ACOT7, NSF, KCND2, SSR1, MID1IP1, ALDH4A1, FAM107B, RASSF1

Link: http://ctdbase.org/detail.go?type=disease&acc=MESH:D011654
